# FXN Role in Friedreich Ataxia Progression

Organism: Homo sapiens
Source: Enrichr library Elsevier Pathway Collection
Set type: genes taking part in a curated pathway
Resource: http://www.transgene.ru/disease-pathways/

Genes (18):
- NFS1 (NFS1 cysteine desulfurase)
- FECH (ferrochelatase)
- SRF (serum response factor)
- ISCU (iron-sulfur cluster assembly enzyme)
- FTMT (ferritin mitochondrial)
- HSPD1 (heat shock protein family D (Hsp60) member 1)
- ACO2 (aconitase 2)
- LYRM4 (LYR motif containing 4)
- FXN (frataxin)
- PMPCB (peptidase, mitochondrial processing subunit beta)
- TFAP2A (transcription factor AP-2 alpha)
- EPAS1 (endothelial PAS domain protein 1)
- NFE2L2 (NFE2 like bZIP transcription factor 2)
- SDHB (succinate dehydrogenase complex iron sulfur subunit B)
- HSCB (HscB mitochondrial iron-sulfur cluster cochaperone)
- TP53 (tumor protein p53)
- HIF1A (hypoxia inducible factor 1 subunit alpha)
- HSPA9 (heat shock protein family A (Hsp70) member 9)
